regulation of macrophage colony-stimulating factor production
Macaca mulatta, Gene Ontology annotations

Any process that modulates the frequency, rate or extent of macrophage colony-stimulating factor production.

Identifier: GO:1901256
Synonyms: regulation of M-CSF production
Parent terms: is a regulation of cytokine production
Regulates: regulates macrophage colony-stimulating factor production
Child terms with annotated genes: regulation of granulocyte colony-stimulating factor production (3); negative regulation of macrophage colony-stimulating factor production (1); positive regulation of macrophage colony-stimulating factor production (2)
Aspect: biological process
Evidence codes: IEA electronic annotation

Genes annotated directly (1):
- FOXP1 (forkhead box P1): involved in, IEA

Further genes annotated to more specific terms (3):
CD34, HAVCR2, ISL1
